Set: pronephric duct morphogenesis
Species: Danio rerio
Database: FishEnrichr library Phenotype GeneRIF Predicted zscore
Set type: genes predicted for the term from their co-expression with genes already linked to it

Genes (66):
aldh1a2, erbb2, ttpa, cemip2, ehd1b, ttll3, foxa2, cetn4, dzip1l, plxnb2a.1, sdc2, ephb4b, slco1d1, krt8, cdc14aa, ncln, esco2, dnaaf4, plod1a, ruvbl2, csad, cxadr, piwil1, apoc1, gpc4,
gsdf, aspm, f10, odad3, ahi1, fn1a, shbg, daw1, cfap298, slc2a2, dmrt1, cftr, cdkl1, igf1, drc4, sycp1, leg1.2, wls, ift88, leg1.1, slc2a10, oc90, met, akt2, cep72,
dhrs9, eftud2, pgr, ift56, elavl2, ybx1, lamb1a, foxj1a, nusap1, amotl2a, tmem67, kif17, rnf213a, cfap53, stk36, rab11a
